Organism: Canis lupus familiaris
Source: Gene Ontology annotations
Aspect: biological process
Evidence codes: IBA biological aspect of ancestor; IEA electronic annotation

Genes annotated directly (3):
- A0A8I3N6R7: involved in, IBA; IEA
- ALPL (alkaline phosphatase, biomineralization associated): involved in, IEA
- GDE1 (glycerophosphodiester phosphodiesterase 1): involved in, IBA; IEA

GO term: ethanolamine metabolic process
The chemical reactions and pathways involving ethanolamine (2-aminoethanol), an important water-soluble base of phospholipid (phosphatidylethanolamine).
Identifier: GO:0006580
Synonyms: ethanolamine metabolism
Parent terms: is a amine metabolic process; is a primary alcohol metabolic process
